increased rate of mitotic DNA replication elongation during cellular response to hydroxyurea
Schizosaccharomyces pombe, PomBase single-locus phenotype annotations

A cellular process phenotype observed in the vegetative growth phase of the life cycle in which the rate, or speed, of DNA strand elongation involved in mitotic nuclear DNA replication is increased during a cellular response to hydroxyurea.

Identifier: FYPO:0007814
Synonyms: increased rate of DNA strand elongation involved in mitotic DNA replication during cellular response to hydroxyurea; increased rate of DNA strand elongation involved in nuclear cell cycle DNA replication during cellular response to hydroxyurea; increased rate of mitotic DNA replication elongation during cellular response to HU; increased rate of mitotic DNA replication elongation during cellular response to hydroxyurea during vegetative growth
Parent terms: is a abnormal mitotic DNA replication elongation

Genes whose perturbation gives this phenotype (3):
- cdc45 (DNA replication pre-initiation complex subunit Cdc45): cdc45-3A (amino_acid_mutation, Not assayed or wild type, Other) PMID:34108240; cdc45-3D (amino_acid_mutation, Not assayed or wild type, Other) PMID:34108240
- cds1 (replication checkpoint kinase cds1): cds1delta (deletion, Other) PMID:34108240
- htb1 (histone H2B Htb1): htb1-K33Q (amino_acid_mutation, Not assayed or wild type, Flow cytometry data) PMID:31262821
